# cel-miR-1020

Organism: Caenorhabditis elegans
Source: TargetScan Worm 6.2
Method: predicted from conserved seed matches in 3' UTRs; 8mer sites are usually the strongest, then 7mer-m8 and 7mer-A1

Predicted targets with a conserved site (509):
acbp-4, acbp-6, acox-3, acs-2, acs-20, act-1, add-2, ajm-1, alg-5, apd-3, aps-1, aqp-4, arf-1, arf-5, arrd-23, asns-2, avr-15, B0034.1, B0205.14, B0252.5, B0361.9, bath-3, bath-4, C01G10.4, C01G12.7,
C02B8.3, C04A11.1, C06G1.1, C07A9.12, C13F10.1, C14C11.4, C14C6.2, C25G4.11, C25G4.8, C27B7.2, C27D8.1, C30F12.2, C30F12.3, C30F2.2, C34F6.1, C35B1.8, C35C5.10, C44C10.9, C44E12.1, C46G7.2, C49H3.12, C50E10.2, C50F4.1, C50F4.10, C51E3.9,
C52G5.2, C55B7.3, cah-3, cah-4, capa-1, carboxylesterase, cas-1, ccep-290, ceh-14, ceh-24, ceh-34, chat-1, chc-1, chw-1, clec-106, clec-18, clec-196, clec-94, clik-2, cnc-10, col-12, col-155, col-39, col-41, col-48,
col-80, col-9, col-93, copb-2, cox-19, cox-6C, cox-7C, cpna-2, cpsf-4, cpz-2, crh-1, cwp-5, cyp-14A5, czw-1, dbd-9, ddx-19, deb-1, deg-1, del-1, del-4, dep-1, dgs-1, dhp-1, dmd-5, droe-4,
dsbn-1, dsh-1, dyn-1, E01G4.6, eef-1A.1, eef-1G, eef-2, EGAP2.1, egl-10, egl-45, egl-6, emb-9, eme-1, enpp-1, ent-2, epn-1, erp72, etfa-1, F07C3.3, F07F6.1, F10E9.1, F11A10.6, F11C7.2, F11E6.4, F13D12.3,
F13E6.1, F14F9.8, F18A1.7, F18E9.3, F19C6.5, F23D12.3, F23D12.7, F25B3.2, F25H2.4, F26F12.5, F28C6.8, F29B9.7, F32H2.7, F33D11.10, F34H10.2, F35A5.1, F36A2.7, F38H4.6, F40G12.9, F42A10.9, F43C9.2, F43H9.4, F44E5.1, F46C5.2, F53A9.1,
F53F4.11, F54C8.1, F57A8.6, F58A4.1, F58H1.7, F59B2.3, F59D12.2, faxc-1, fig-1, fip-3, fkh-10, fkh-9, flp-10, flp-2, flp-22, flp-27, flp-3, flp-8, frk-1, frm-10, frpr-18, fumarylacetoacetase, gck-1, gcy-36, gei-13,
gipc-1, glb-12, glb-17, glb-25, glb-29, gln-2, glp-1, gna-1, gna-2, golg-2, golg-5, got-2.2, gpc-2, gpd-3, gst-29, gst-39, gsto-1, gtl-2, H13N06.2, hcp-1, his-3, his-61, hpo-28, hpo-38, htz-1,
hum-4, ida-1, idpc-1, idpp-11, idpp-2, idpp-6, ifbp-1, ifg-1, irg-3, isp-1, istr-1, K02A2.5, K02B12.6, K06H7.8, K07F5.6, K07F5.8, K07H8.2, K07H8.9, K09C6.9, K09C8.8, K09E2.1, K09H9.7, K09H9.8, K11H12.1, kcnl-1,
kel-8, klp-17, kola-1, kola-2, laf-1, larp-1, lec-2, let-70, lgc-29, lgg-1, lgmn-1, lim-4, lin-29, lin-41, lipase, lipl-6, lmbr-1, lpl-1, lron-14, lron-6, lron-8, ltd-1, lury-1, M03A1.3, M04D8.7,
M04F3.5, M106.2, M106.7, mab-7, malt-1, maoc-1, mbk-2, mboa-2, mca-3, mec-5, mev-1, mff-2, mig-6, mlcd-1, mnk-1, mob-2, mpc-2, mrpl-19, mrrf-1, msi-1, mtm-3, mtrf-1L, myo-2, nbs-1, ncx-5,
ndua-2, ndua-8, ndub-10, ndub-11, nemp-1, nhr-1, nhr-144, nhr-30, nkb-1, nlp-11, nlp-14, nlp-40, nlp-48, nlp-63, nlp-69, nlp-76, nlp-8, nog-1, nol-10, nol-56, npp-1, npp-2, npr-1, npr-27, nrde-2,
nrf-6, nspg-13, nspg-14, nssp-13, nssp-18, nssp-34, nssp-39, nssp-43, nssp-46, nssp-47, nssp-48, nssp-51, nssp-59, nssp-6, nssp-64, nssp-67, nssp-68, ntl-4, nuo-1, oaz-1, odr-2, odr-3, oxy-5, panl-3, pat-10,
pct-1, PDB1.1, pdhk-2, peptidase, perm-3, pgp-14, phb-1, pmt-1, pqn-71, pqn-72, pqn-88, prmn-1, protease, ptc-1, ptr-18, ptrn-1, qua-1, R01E6.5, R02F2.1, R04B5.5, R07C12.1, R07E5.15, R09E10.2, R11F4.1, R11G10.4,
R13A5.11, R53.4, rab-6.2, rad-54.L2, ram-2, rfip-1, rga-9, rgl-1, rho-1, ric-4, rig-3, ril-1, rme-4, rpa-1, rpl-11.1, rpl-18, rpl-22, rpl-23, rpl-27, rpl-6, rsp-3, rsp-4, rtfo-1, samp-1, sas-5,
scd-2, sde-2, serp-1.1, sesn-1, sfxn-1.1, sfxn-1.4, shw-3, slcf-1, smex-2, smg-6, smz-2, snb-1, sng-1, snr-2, snt-4, spin-4, srlf-32, srp-3, srr-10, srr-8, srr-9, srsx-5, srt-29, sru-12, sru-24,
srv-9, srw-108, srx-33, ssp-9, sto-4, str-83, suf-1, sulp-5, suox-1, swp-1, swt-7, syf-3, sysm-1, T01H3.3, T02B11.4, T05A7.6, T05C1.1, T05C12.1, T05E7.1, T06D8.9, T07E3.2, T07H6.4, T10E9.4, T10G3.4, T10H10.2,
T11F9.19, T11G6.2, T15D6.8, T15H9.4, T16A9.3, T16G12.7, T19A6.4, T23B5.3, T23F2.3, T23F2.5, T23G11.11, T25F10.3, T26C5.4, T28B11.1, tag-293, tag-325, tag-353, tat-5, tbc-18, tbce-1, tbg-1, tmbi-4, tmem-184, tpra-1, tps-1,
tsn-1, ttr-27, ttx-7, Tyrosine-phosphatase, ubc-19, ubq-1, ubr-1, ufd-2, ugt-20, ule-3, unc-1, unc-112, unc-120, unc-129, unc-23, unc-32, unc-53, unc-70, unc-73, unc-89, vem-1, vha-10, vha-2, vps-20, W03C9.8,
Y102A11A.3, Y106G6D.6, Y18H1A.11, Y37D8A.3, Y37E3.19, Y38A10A.2, Y38C1AA.7, Y38F1A.8, Y39B6A.1, Y40H7A.10, Y41C4A.7, Y45F10D.6, Y47D7A.6, Y53F4B.11, Y54G2A.10, Y57G11B.2, Y57G11C.36, Y62E10A.6, Y62F5A.12, Y65B4BL.1, Y67A10A.11, Y69A2AR.22, Y69A2AR.23, Y71H2AM.1, Y82E9BR.3,
ZC247.1, ZC412.3, ZC443.4, ZK1053.2, ZK177.9, ZK218.3, ZK742.4, ZK892.5, ztf-27
